# autosomal recessive nonsyndromic deafness 53

Organism: Homo sapiens
Source: Alliance of Genome Resources disease annotations
Evidence codes: IAGP association of genotype and phenotype

An autosomal recessive nonsyndromic deafness that is characterized by prelingual onset with severe to profound, stable hearing loss and has material basis in mutation in the COL11A2 gene on chromosome 6p21.

Associated genes (1):
- COL11A2 (collagen type XI alpha 2 chain): implicated, IAGP

Identifier: DOID:0110509
Synonyms: autosomal recessive deafness 53; AUTOSOMAL RECESSIVE NONSYNDROMIC HEARING LOSS 53; DFNB53
Parent terms: is a autosomal recessive nonsyndromic deafness
